Phenotype: antennal lobe glomerulus DL1
Species: Drosophila melanogaster
Database: FlyBase phenotype annotations (phenotypic class, or the anatomical structure affected)
Description: Dorso-lateral glomerulus of the adult antennal lobe. It lies lateral to glomerulus DM3 and medial to glomerulus DL5.
Identifier: FBbt:00003968
Synonyms: antennal glomerulus DL1
Parent terms: is a adult olfactory antennal lobe glomerulus

Genes whose perturbation gives this phenotype (9):
- lwr (lesswright): lwr<13> (somatic clone) PMID:22699913
- Chi (Chip): Chi<e5.5> PMID:17276922
- CadN (Cadherin-N): CadN<M19> (somatic clone) PMID:15066265
- acj6 (abnormal chemosensory jump 6): acj6<6> (somatic clone) PMID:17276922
- mam (mastermind): mam<k1514> PMID:17220884
- Dscam1 (Down syndrome cell adhesion molecule 1): Dscam1<18> PMID:17581959
- tup (tailup): tup<isl-1> (somatic clone) PMID:17276922; tup<1> PMID:17276922
- velo (veloren): velo<LL05207> (somatic clone) PMID:22699913; velo<LL05209> (somatic clone) PMID:22699913; velo<e01260> (somatic clone) PMID:22699913
- Sumo (Small ubiquitin like modifier): Sumo<ex77> PMID:22699913
